PMC10136495__F2
Homo sapiens, Harmonizome dataset PFOCR Pathway Figure Associations 2024

TGFB signaling pathway in LC development and metastasis (Pathway Figure Optical Character Recognition, )

Study: PMC10136495
Link: https://pfocr.wikipathways.org/figures/PMC10136495__F2.html
Set type: pathway
Association: protein-pathway associations extracted from figures in published literature
Measurement: association by literature curation

Genes (13):
- MYC (MYC proto-oncogene, bHLH transcription factor)
- FOXP3 (forkhead box P3)
- SNAI1 (snail family transcriptional repressor 1)
- VEGFA (vascular endothelial growth factor A)
- TGFBR1 (transforming growth factor beta receptor 1)
- NANOG (Nanog homeobox)
- MTOR (mechanistic target of rapamycin kinase)
- ZEB1 (zinc finger E-box binding homeobox 1)
- MMP2 (matrix metallopeptidase 2)
- SOX2 (SRY-box transcription factor 2)
- MMP9 (matrix metallopeptidase 9)
- RHO (rhodopsin)
- IL6 (interleukin 6)
